# Fam161b

Organism: Mus musculus
Source: miEAA, miRTarBase mature

microRNAs (18):
mmu-miR-1193-5p mmu-miR-1195 mmu-miR-126a-5p mmu-miR-129-5p mmu-miR-140-5p mmu-miR-185-5p mmu-miR-24-3p mmu-miR-3089-5p mmu-miR-3106-5p mmu-miR-3473a mmu-miR-379-5p mmu-miR-5114 mmu-miR-546 mmu-miR-547-3p mmu-miR-713 mmu-miR-741-3p mmu-miR-876-3p mmu-miR-882
